Organism: Homo sapiens
Source: miEAA, miRBase Seed family mature

microRNAs (1):
hsa-miR-7703

microRNA set: UGCACUC
